Organism: Saccharomyces cerevisiae
Source: YeastEnrichr library PPI Hubs BioGRID 2018
Set type: interaction partners of the named gene

Genes (71):
- COQ9 (ubiquinone biosynthesis protein COQ9)
- SRO9 (Sro9p)
- IWR1 (Iwr1p)
- RPC40 (DNA-directed RNA polymerase core subunit RPC40)
- RPC10 (DNA-directed RNA polymerase core subunit RPC10)
- CMR1 (Cmr1p)
- RPO26 (DNA-directed RNA polymerase core subunit RPO26)
- NAB2 (mRNA-binding protein NAB2)
- DHH1 (DExD/H-box ATP-dependent RNA helicase DHH1)
- RPC25 (DNA-directed RNA polymerase III subunit RPC25)
- RPB10 (DNA-directed RNA polymerase core subunit RPB10)
- HTB2 (histone H2B)
- TAF14 (TATA-binding protein-associated factor TAF14)
- SAT4 (serine/threonine protein kinase SAT4)
- RPB2 (DNA-directed RNA polymerase II core subunit RPB2)
- RSP5 (NEDD4 family E3 ubiquitin-protein ligase)
- SPT5 (transcription elongation factor SPT5)
- SSB2 (Hsp70 family ATPase SSB2)
- RPB11 (DNA-directed RNA polymerase II core subunit RPB11)
- TFG2 (transcription factor IIF subunit TFG2)
- KIN2 (serine/threonine protein kinase KIN2)
- HTB1 (histone H2B)
- TPK2 (cAMP-dependent protein kinase catalytic subunit TPK2)
- SET2 (histone methyltransferase SET2)
- RPB7 (DNA-directed RNA polymerase II subunit RPB7)
- RPA12 (DNA-directed RNA polymerase I core subunit RPA12)
- ASR1 (ubiquitin-protein ligase ASR1)
- RPB5 (DNA-directed RNA polymerase core subunit RPB5)
- NUP82 (linker nucleoporin NUP82)
- RPO21 (DNA-directed RNA polymerase II core subunit RPO21)
- SPT4 (transcription elongation factor SPT4)
- GAL11 (Gal11p)
- MCK1 (serine/threonine/tyrosine protein kinase MCK1)
- CDC73 (Cdc73p)
- HHF1 (histone H4)
- RPC53 (DNA-directed RNA polymerase III subunit C53)
- HHT1 (histone H3)
- CET1 (polynucleotide 5'-phosphatase)
- NFI1 (SUMO ligase NFI1)
- MPT5 (Mpt5p)
- RPB3 (DNA-directed RNA polymerase II core subunit RPB3)
- TOM1 (E3 ubiquitin-protein ligase TOM1)
- CHP1 (ribosome-associated Tef1p biogenesis chaperone CHP1)
- RET1 (DNA-directed RNA polymerase III core subunit RET1)
- ORC1 (origin recognition complex subunit 1)
- RPB4 (DNA-directed RNA polymerase II subunit RPB4)
- PRP40 (snoRNA-splicing protein PRP40)
- MMS22 (Mms22p)
- RPA190 (DNA-directed RNA polymerase I core subunit RPA190)
- PUF2 (Puf2p)
- NNF2 (Nnf2p)
- DSN1 (MIND complex subunit DSN1)
- RPA135 (DNA-directed RNA polymerase I core subunit RPA135)
- PUF3 (mRNA-binding protein PUF3)
- RPA43 (DNA-directed RNA polymerase I subunit RPA43)
- TFG1 (transcription factor IIF subunit TFG1)
- RPC82 (DNA-directed RNA polymerase III subunit C82)
- ULP2 (SUMO protease ULP2)
- RPO31 (DNA-directed RNA polymerase III core subunit RPO31)
- RPC34 (DNA-directed RNA polymerase III subunit C34)
- BFR1 (Bfr1p)
- LSM1 (Lsm1p)
- HHF2 (histone H4)
- RPA49 (DNA-directed RNA polymerase I subunit RPA49)
- KSP1 (putative serine/threonine protein kinase KSP1)
- RTR1 (RNA polymerase II subunit B1 CTD phosphatase RTR1)
- SRB4 (Srb4p)
- RPB9 (DNA-directed RNA polymerase II core subunit RPB9)
- SPB4 (ATP-dependent RNA helicase SPB4)
- SRB5 (Srb5p)
- NPA3 (GTPase NPA3)

Gene set: RPB8
